Relations of Homo sapiens LRRC10B in curated interaction databases, through Pathway Commons

LRRC10B interacts with IKBKE (BioGRID) [PMID 32298923]; TBK1 (BioGRID) [PMID 32298923].